3-methylglutaconic aciduria type 8
Rattus norvegicus, Rat Genome Database disease ontology annotations

A 3-methylglutaconic aciduria that has material basis in homozygous mutation in the HTRA2 gene on chromosome 2p13.1.

Identifier: DOID:0070000
Synonyms: 3-methylglutaconic aciduria type VIII; 3-methylglutaconic aciduria type VIII, MGCA8; MGCA8
Parent terms: is a autosomal recessive disease; is a 3-methylglutaconic aciduria
Evidence codes: ISO sequence orthology

Genes annotated directly (1):
- Htra2 (HtrA serine peptidase 2): ISO from OMIM; ISO from ClinVar PMID:15961413
